Organism: Mus musculus
Source: MSigDB 2026.2.Mm, Mammalian Phenotype Ontology

Members (5):
- Dock7 (dedicator of cytokinesis 7)
- En1 (engrailed 1)
- Fscn1 (fascin actin-bundling protein 1)
- Hcfc1 (host cell factor C1)
- Trp53 (transformation related protein 53)

Gene set: MP_ABNORMAL_DIGIT_PIGMENTATION
anomaly in the coloration of the fingers or toes due to changes in the amount, shape, or distribution of cells producing pigment
Exact source: MP:0000569
